Diminished tissue very long-chain acyl-CoA dehydrogenase activity
Homo sapiens, Human Phenotype Ontology gene annotations

Diminished activity of Very long-chain acyl-CoA dehydrogenase (VLCAD), an enzyme that catalyzes the initial step of mitochondrial beta-oxidation of long-chain fatty acids with a chain length of 14 to 20 carbons. VLCAD activity can be measured with biochemical testing using cultured fibroblasts or lymphocytes.

Identifier: HP:6000860
Parent terms: is a Abnormal tissue enzyme concentration or activity

Genes with this phenotype in their diseases (1):
- ACADVL (acyl-CoA dehydrogenase very long chain): very long chain acyl-CoA dehydrogenase deficiency (OMIM:201475)
